Phenotype: caudal fin principal ray
Species: Danio rerio
Database: ZFIN single-gene phenotypes, by affected structure or process
Description: Caudal fin lepidotrichium that is adjacent to a branched ray. Caudal principal rays may be segmented but unbranched and the main element forming the dorsal or ventral leading margin of the caudal fin or a ray that may be only segmented and branched and forms part of the middle-posterior region of the fin. A caudal principal ray is an unpaired median bone.  There are 19 principal caudal rays, with 10 in the dorsal lobe and nine in the ventral lobe. The dorsal lobe rays articulate with hypurals 3-5.
Identifier: ZFA:0001585
Synonyms: caudal principal lepidotrichium; caudal principal ray
Parent terms: is a caudal fin lepidotrichium
Child terms with annotated genes: caudal fin principal ray 1 (2)
Aspect: zebrafish anatomy

Genes whose perturbation gives this phenotype (9):
- cdkl5 (cyclin dependent kinase like 5): (bone mineralization decreased process quality) cdkl5<sa21938/sa21938> (AB) ZDB-PUB-220607-24
- col9a1c (collagen, type IX, alpha 1c): (curved medial) col9a1c<zf3676/zf3676> ZDB-PUB-210922-3; (curved medial) col9a1c<zf3677/zf3677> ZDB-PUB-210922-3
- edar (ectodysplasin A receptor): (shortened) edar<dmh3/dmh3> ZDB-PUB-170825-12; (deformed) edar<dmh3/+> ZDB-PUB-170825-12; (shortened) edar<dmh3/+> ZDB-PUB-170825-12; 1 more
- golgb1 (golgin B1): (broken) golgb1<bsl077/bsl077> ZDB-PUB-210505-6
- prkcz (protein kinase C, zeta): (morphology) prkcz<dmh19/+> ZDB-PUB-170825-12; (deformed) prkcz<dmh19/+> ZDB-PUB-170825-12; (decreased amount) prkcz<dmh19/+> ZDB-PUB-170825-12
- tmem38b (transmembrane protein 38B): (bone mineralization decreased process quality) tmem38b<upv4/upv4> (AB) ZDB-PUB-230210-22
- unm_mh18: (shortened) unm_mh18<dmh18/+> ZDB-PUB-170825-12; (morphology) unm_mh18<dmh18/dmh18> ZDB-PUB-170825-12; (shortened) unm_mh18<dmh18/dmh18> ZDB-PUB-170825-12
- waslb (WASP like actin nucleation promoting factor b): (deformed) waslb<dmh22/dmh22> ZDB-PUB-170825-12; (morphology) waslb<dmh22/dmh22> ZDB-PUB-170825-12; (decreased amount) waslb<dmh22/+> ZDB-PUB-170825-12; 3 more
- wnt16 (wingless-type MMTV integration site family, member 16): (fractured) wnt16<bsl667/bsl667> ZDB-PUB-210330-10; (fractured) wnt16<bsl451/bsl451> ZDB-PUB-210330-10; (bone callus increased amount) wnt16<bsl667/bsl667> ZDB-PUB-210330-10; 3 more

Further genes annotated to more specific terms (2):
- hoxb13a (homeobox B13a)
- hoxc13a (homeobox C13a)
